# Buruli Ulcer

Organism: Homo sapiens
Source: Harmonizome dataset DisGeNET Gene-Disease Associations
Set type: disease
Association: gene-disease associations curated from genetic association studies
Measurement: genetic association by data aggregation from genome-wide association and other genetic association studies

Genes (13):
- VSX1 (visual system homeobox 1)
- AGO2 (argonaute RISC catalytic component 2)
- HPD (4-hydroxyphenylpyruvate dioxygenase)
- SEC61A1 (SEC61 translocon subunit alpha 1)
- IFNG (interferon gamma)
- SLC11A1 (solute carrier family 11 member 1)
- LOC105371045
- ARAF (A-Raf proto-oncogene, serine/threonine kinase)
- PRKN (parkin RBR E3 ubiquitin protein ligase)
- BCL2L11 (BCL2 like 11)
- CCN6 (cellular communication network factor 6)
- TNF (tumor necrosis factor)
- CD40LG (CD40 ligand)

Link: https://www.disgenet.org/browser/0/1/0/C0085568
